Organism: Homo sapiens
Source: MSigDB 2026.2.Hs, Human Phenotype Ontology

Members (38):
AP2M1, BAIAP2, CACNA1A, CACNB4, CEP85L, CHD2, CLPB, CRELD1, CUX2, DARS2, DNM1, EIF4A2, EPM2A, GABRA1, GABRB3, GABRG2, GRIN2A, HNRNPU, KCNB1, KCNMA1, KCNT2, MAPK10, MDGA2, NHLRC1, OTUD7A,
PAFAH1B1, PCDH19, PPP3CA, SCN1A, SCN1B, SCN2A, SCN9A, SLC32A1, SRPX2, SZT2, TRIM8, UBE3A, ZEB2

Set: HP_ATYPICAL_ABSENCE_SEIZURE
Atypical absence seizure. An atypical absence seizure is a type of generalized non-motor (absence) seizure characterized by interruption of ongoing activities and reduced responsiveness. In comparison to a typical absence seizure, changes in tone may be more pronounced, onset and/or cessation may be less abrupt, and the duration of the ictus and post-ictal recovery may be longer. Although not always available, an EEG often demonstrates slow (<3 Hz), irregular, generalized spike-wave activity. [https://orcid.org/0000-0002-0736-9199, PMID:28276060, PMID:28276062, PMID:28276064, PMID:6790275]
Exact source: HP:0007270
